# PMC9899888-DataSheet 1.csv--DR-Up

Organism: Homo sapiens
Source: Enrichr library Rummagene signatures
Set type: gene sets mined from supplementary tables of open-access papers
Resource: https://rummagene.com/

Labelled up (168):
ABRAXAS1, ANKDD1A, ANKLE1, ANO10, ANO9, ARL16, ARRDC3, ATF4, BIN3, BLZF1, BROX, CAMKK2, CAPN3, CCBE1, CCNL1, CEP19, CHRNA5, CHST12, COA8, COL5A1, COL7A1, CPT1B, CREB1, CRYGS, CSF2RA,
CTNND1, CYTH2, DCUN1D2, DDB1, DDX51, DENR, DGKD, DLX1, DMC1, DNHD1, DUSP19, EFEMP2, EID2B, ENPP2, EXO5, FCGR3A, FCGR3B, FCRL3, FCRL5, FKBP14, FMC1, FMC1-LUC7L2, GALNT3, GNRH1, GPX8,
GRM8, HM13, HOXB7, HOXC4, HYKK, HYPK, ID2, IFNA1, IFNA10, IFNA13, IFNA14, IFNA16, IFNA17, IFNA2, IFNA21, IFNA4, IFNA5, IFNA6, IFNA7, IFNA8, INIP, JHY, KCNH6, LAMP5, LEP,
LEPR, LMBR1L, LMOD3, MAGT1, MAMDC4, MAP3K13, MCM8, MCMDC2, MGMT, MIGA1, MMP23B, MSX1, MT1X, MT2A, MYO3B, MYO5C, N4BP2, NACC2, NF1, NFAT5, NR4A2, NTRK2, OCIAD1, ODAD3, PCDHB10,
PCDHB9, PGAP1, PHAX, PITRM1, PLA2G2D, PLEKHB2, POGZ, PPA2, PRSS53, PTGR2, QRFPR, RAB12, RAB3IP, RASSF6, RGS2, RHBDL2, RNF157, RNF207, SAPCD1, SCG5, SEC31B, SGMS1, SHROOM4, SIK1, SIRAL2,
SLC15A2, SLC25A51, SLC25A52, SLC35D4, SLC5A3, SLC5A8, SLFN11, SLFN13, SNX29, SNX29P2, SPATA13, ST6GAL1, SUGP2, SYNE2, TAF1C, TCAF2, TCAF2C, TDRD1, TMEM106A, TMEM17, TMEM50B, TNFSF15, TRIM69, TSLIG3B, UCHL1,
UGT2B10, UGT2B11, UGT2B15, UGT2B17, UGT2B28, UGT2B4, UGT2B7, USP32, USP49, USP6, XAF1, XRCC2, XTBD1, ZBTB20, ZNF394, ZNF483, ZNF786, ZNF880

Study: PMC9899888
